Burn-McKeown syndrome
Homo sapiens, Orphanet rare diseases and associated genes

A rare multiple congenital anomaly syndrome characterized by bilateral choanal atresia associated with characteristic cranio-facial dysmorphisms (hypertelorism with narrow palpebral fissures, coloboma of inferior eyelid with presence of eyelashes medial to the defect, prominent nasal bridge, thin lips, prominent ears), that can be accompanied by hearing loss, unilateral cleft lip, preauricular tags, cardiac septal defects and anomalies of the kidneys. Affected individuals have normal intelligence.

Identifier: ORPHA:1200
Parent terms: is a Nose and cavum anomaly; is a Multiple congenital anomalies/dysmorphic syndrome without intellectual disability; is a Rare syndromic genetic deafness; is a Genetic multiple congenital anomalies/dysmorphic syndrome without intellectual disability; is a Genetic nose and cavum anomaly

Associated genes (2):
- POLR1A (RNA polymerase I subunit A): disease-causing germline mutation(s), PMID:25913037
- TXNL4A (thioredoxin like 4A): disease-causing germline mutation(s) (loss of function), PMID:25434003
